tRNA nucleoside ribose methylation
Macaca mulatta, Gene Ontology annotations

The process that results in the modification of the sugar of a nucleoside in tRNA at the 2'O position.

Identifier: GO:0002128
Parent terms: is a tRNA methylation
Child terms with annotated genes: wobble position ribose methylation (2)
Aspect: biological process
Evidence codes: IBA biological aspect of ancestor; IEA electronic annotation

Genes annotated directly (2):
- FTSJ1 (FtsJ RNA 2'-O-methyltransferase 1): involved in, IEA
- THADA (THADA armadillo repeat containing): involved in, IBA; IEA

Further genes annotated to more specific terms (1):
WDR6
